microRNA set: MYPN
Species: Homo sapiens
Database: miEAA, NPInter mature

microRNAs (45):
hsa-miR-421, hsa-miR-19b-2-5p, hsa-miR-18b-3p, hsa-miR-618, hsa-miR-450b-3p, hsa-miR-582-3p, hsa-miR-29a-3p, hsa-miR-100-3p, hsa-miR-27b-3p, hsa-miR-138-2-3p, hsa-miR-943, hsa-miR-127-3p, hsa-miR-1323, hsa-miR-498-5p, hsa-miR-3183, hsa-miR-653-5p, hsa-miR-767-3p, hsa-miR-19a-3p, hsa-miR-183-3p, hsa-miR-1915-3p, hsa-miR-2053, hsa-miR-2110, hsa-miR-3190-5p, hsa-miR-96-3p, hsa-miR-3149,
hsa-miR-27a-3p, hsa-miR-452-3p, hsa-miR-18a-3p, hsa-miR-19b-1-5p, hsa-miR-502-3p, hsa-miR-488-3p, hsa-miR-556-3p, hsa-miR-4327, hsa-miR-155-3p, hsa-miR-380-3p, hsa-miR-33b-3p, hsa-miR-3173-3p, hsa-miR-3187-3p, hsa-miR-3129-5p, hsa-miR-103b, hsa-miR-606, hsa-miR-548o-3p, hsa-miR-1284, hsa-miR-548q, hsa-miR-217-5p
